Organism: Arabidopsis thaliana
Source: Gene Ontology annotations
Aspect: biological process
Evidence codes: IBA biological aspect of ancestor; IMP mutant phenotype

Genes annotated directly (1):
- AT5G13200 (GRAM domain family protein): acts upstream of or within, IMP PMID:24767125 | involved in, IBA

GO term: maintenance of seed dormancy by absisic acid
The process by which seed dormancy is maintained by the presence of absisic acid.
Identifier: GO:0098755
Parent terms: is a maintenance of seed dormancy; part of response to abscisic acid
